Organism: Homo sapiens
Source: miEAA, miRTarBase mature

microRNAs (5):
hsa-miR-3928-3p hsa-miR-124-3p hsa-miR-29c-3p hsa-miR-10a-5p hsa-miR-10b-5p

microRNA set: COL6A2
